pharyngeal region epithelium
Mus musculus, Alliance of Genome Resources curated wild-type expression

Identifier: EMAPA:16551
Parent terms: is a foregut epithelium; part of pharyngeal region
Aspect: anatomical structure

Genes expressed here (4):
- Foxa2 (forkhead box A2): (TS14, RNA in situ) PMID:8375339
- Pitx1 (paired-like homeodomain transcription factor 1): (TS14, RNA in situ) PMID:9226452
- Prdm1 (PR domain containing 1, with ZNF domain): (TS14, immunohistochemistry) PMID:12204275
- Shh (sonic hedgehog signaling molecule): (TS14, RNA in situ) PMID:15581879
